PMC3470785-NIHMS377161-supplement-3.pdf-169-GLIS1 GLIS1
Homo sapiens, Enrichr library Rummagene transcription factors

Study: PMC3470785
Set type: gene sets mined from supplementary tables of open-access papers
Resource: https://rummagene.com/

Genes (39):
- ARHGEF5 (Rho guanine nucleotide exchange factor 5)
- ASB9 (ankyrin repeat and SOCS box containing 9)
- ATP6V1B1 (ATPase H+ transporting V1 subunit B1)
- BRCA1 (BRCA1 DNA repair associated)
- BUB1B-PAK6 (BUB1B-PAK6 readthrough)
- CDK18 (cyclin dependent kinase 18)
- CHAD (chondroadherin)
- DTNB (dystrobrevin beta)
- ETS2 (ETS proto-oncogene 2, transcription factor)
- EZH1 (enhancer of zeste 1 polycomb repressive complex 2 subunit)
- FBXO6 (F-box protein 6)
- FGF14 (fibroblast growth factor 14)
- FOLH1 (folate hydrolase 1)
- FOLH1B (folate hydrolase 1B (pseudogene))
- GBX2 (gastrulation brain homeobox 2)
- GNAT2 (G protein subunit alpha transducin 2)
- KDM1A (lysine demethylase 1A)
- LONRF3 (LON peptidase N-terminal domain and ring finger 3)
- MCF2 (MCF.2 cell line derived transforming sequence)
- MRPS23 (mitochondrial ribosomal protein S23)
- NAB1 (NGFI-A binding protein 1)
- NCAN (neurocan)
- NFATC1 (nuclear factor of activated T cells 1)
- NKTR (natural killer cell triggering receptor)
- PAK6 (p21 (RAC1) activated kinase 6)
- PALM2AKAP2 (PALM2 and AKAP2 fusion)
- PEG10 (paternally expressed 10)
- PTPRN (protein tyrosine phosphatase receptor type N)
- RALGDS (ral guanine nucleotide dissociation stimulator)
- RASGRP1 (RAS guanyl releasing protein 1)
- RASSF1 (Ras association domain family member 1)
- RPL15 (ribosomal protein L15)
- SERPINB6 (serpin family B member 6)
- SOS2 (SOS Ras/Rho guanine nucleotide exchange factor 2)
- STXBP6 (syntaxin binding protein 6)
- TAGLN (transgelin)
- TAPBP (TAP binding protein)
- TMEM125 (transmembrane protein 125)
- TRO (trophinin)
